Organism: Schizosaccharomyces pombe
Source: Gene Ontology annotations
Aspect: molecular function
Evidence codes: IBA biological aspect of ancestor; IEA electronic annotation

Genes annotated directly (1):
- dys1: enables, IEA; IBA

GO term: deoxyhypusine synthase activity
Catalysis of the reaction: [eIF5A-precursor]-lysine + spermidine = [eIF5A-precursor]-deoxyhypusine + propane-1,3-diamine. Four sub-reactions have been identified,in which the intermediates remain tightly associated with the enzyme: spermidine + NAD+ = dehydrospermidine + NADH; dehydrospermidine + [enzyme]-lysine = N-(4-aminobutylidene)-[enzyme]-lysine + propane-1,3-diamine; N-(4-aminobutylidene)-[enzyme]-lysine + [eIF5A-precursor]-lysine = N-(4-aminobutylidene)-[eIF5A-precursor]-lysine + [enzyme]-lysine; N-(4-aminobutylidene)-[eIF5A-precursor]-lysine + NADH + H+ = [eIF5A-precursor]-deoxyhypusine + NAD+.
Identifier: GO:0034038
Parent terms: is a transferase activity, transferring alkyl or aryl (other than methyl) groups
